FG syndrome
Danio rerio, Alliance of Genome Resources disease annotations

A syndrome characterized by retardation, hyperactivity, hypotonia, broad thumbs, big first toes and a characteristic facial appearance including macrocephaly and has an X-linked recessive inheritance pattern.

Identifier: DOID:14711
Synonyms: FGS; Keller syndrome; OKS; Opitz-Kaveggia syndrome
Parent terms: is a X-linked recessive disease; is a imperforate anus; is a syndrome; is a Constipation; is a Agenesis of Corpus Callosum; is a Muscle Hypotonia; is a X-Linked Intellectual Developmental Disorders
Evidence codes: IEA electronic annotation

Associated genes (3):
- caska (calcium/calmodulin dependent serine protein kinase a): implicated via orthology, IEA based on CASK (Hsa)
- med12 (mediator complex subunit 12): implicated via orthology, IEA based on MED12 (Hsa)
- caskb (calcium/calmodulin dependent serine protein kinase b): implicated via orthology, IEA based on CASK (Hsa)
